# diadenosine polyphosphate metabolic process

Organism: Candida dubliniensis CD36
Source: Gene Ontology annotations
Aspect: biological process
Evidence codes: IEA electronic annotation

The chemical reactions and pathways involving diadenosine polyphosphate, a derivative of the nucleoside adenosine with phosphate groups attached.

Genes annotated directly (1):
- CD36_52040 (polyphosphatase): acts upstream of or within, IEA

Further genes annotated to more specific terms (1):
CD36_86130

Identifier: GO:0015959
Synonyms: diadenosine polyphosphate metabolism
Parent terms: is a nucleotide metabolic process
Child terms with annotated genes: diadenosine polyphosphate catabolic process (2)
